GO term: platelet-derived growth factor receptor signaling pathway
Species: Bos taurus
Database: Gene Ontology annotations
Description: The series of molecular signals initiated by a ligand binding to a platelet-derived growth factor receptor on the surface of a target cell, and ending with the regulation of a downstream cellular process, e.g. transcription.
Identifier: GO:0048008
Synonyms: PDGF receptor signaling pathway; PDGF receptor signalling pathway; PDGFR signaling pathway
Parent terms: is a cell surface receptor protein tyrosine kinase signaling pathway
Child terms with annotated genes: platelet-derived growth factor receptor-alpha signaling pathway (1); platelet-derived growth factor receptor-beta signaling pathway (5); VEGF-activated platelet-derived growth factor receptor signaling pathway (1)
Aspect: biological process
Evidence codes: IBA biological aspect of ancestor; IEA electronic annotation; ISS sequence or structural similarity

Genes annotated directly (2):
- PDGFA (platelet derived growth factor subunit A): involved in, ISS; IBA
- PLAT (plasminogen activator, tissue type): involved in, IBA

Genes annotated directly: involved in, IEA (10):
NRP1, NR4A3, FER, PDGFC, PTPRJ, PDGFRB, IQGAP1, ABL1, PDGFRL, PDGFRA

Further genes annotated to more specific terms (2):
- PTPN1 (protein tyrosine phosphatase non-receptor type 1)
- LOX (lysyl oxidase)
